Organism: Homo sapiens
Source: ChEA3 tissue library, urinary
Content: genes co-expressed with the factor in samples of this tissue

Co-expressed genes (300):
KRT8P43, GCLM, ABCA4, FTH1, AKR1C2, ANKRD20A10P, ALG1L5P, CES1, GPX2, TSPAN13, RP11-274M17.1, NLRP2, OR7C1, CRISP2, SPTSSA, CXCL17, NAMPT, GSR, HLA-DRB2, SFTPD, KIAA0319, AKR1C3, OSGIN1, ALDH3A1, NLRP7,
SC5D, BPIFA2, TPSP2, GCLC, OR8G5, NQO1, CABYR, CT45A2, DUSP13B, MYL12BP2, SRXN1, PCMTD1P3, G6PD, PCDHAC1, VN1R64P, IL6RP1, RP11-360O19.1, MGST1, CRISP3, AKR1C1, PGD, CYP4F3, OR8A1, SPINK8, RP11-30H9.1,
CDRT15P10, CSAG4, CCDC197, PTGR1, UGDH, IGFL1P1, TRIM16L, CT47A7, RAB15, FAM86LP, ZBED10P, IGLJCOR18, ERO1A, GFY, SCPEP1, KRT16P1, CT45A8, MARVELD3, TMEM270, FBXO27, BPIFB1, RP11-211N8.6, LYZL2, PLBD1, AC092570.1,
CDH26, CTD-2114J12.1, ST6GALNAC1, KLK5, TTC8, PSAP, AKR1B10P1, CEACAM5, EGLN3, RPS4XP12, AKR1B10, BPIFA1, ASPH, CYP4F11, IL17RE, LPCAT3, CP, OR7E37P, CEACAM6, SLC6A6, UQCRHP2, BATF, FXYD3, SPMIP8, SFTPA1,
AGR2, VSIG10, HMGN1P6, FADS1, ARHGAP35, TSKU, SLC25A47P1, OR7E116P, SFTPA2, TM7SF3, IDH1, CST4, SLC7A11, CTD-2139B15.1, BPIFB2, ARHGAP44, FTH1P23, FTH1P15, CACNG4, OR8G3, AC005336.4, RPS28P8, TMEM45B, RSPO2, TMEM138,
XCR1, CYP2F1, CASTOR3P, TXNRD1, TMBIM1, ME1, CSAG1, RP11-356C4.6, TBC1D3D, PRB3, UPK3B, TWF1, OR8F1P, CEBPZOS, LHX5, LARP7P3, NIFKP3, CCR1, SPATS2, PCP4L1, ABCC1, DTD2, RP11-155G14.5, UBE2V1P8, WSB2,
WARS1P1, MAGEA5P, B4GALT4, M6PR, HNRNPA1P73, HHIPL2, RHPN2, RP11-486A14.1, HFE, OR7E62P, RP11-216N14.10, HS3ST6, NR0B1, ADAM2, AP003385.2, TKT, WNT5A, FAM217B, CPNE4, FADS2, IFT25, COX8C, VSIG1, MANBA, TRAPPC6B,
OR8Q1P, MAGEA12, PNKD, ABTB3, SYNE4, RP5-850E9.3, DSTNP2, PIK3R3, PANX3, TMEM117, ALDH3B2, CTD-2138O14.1, CMTM6, TAAR1, AMIGO2, NCMAP, STYK1, PCDHA1, SNCG, CTB-10G5.1, XKRX, RP11-280K24.6, PIR, LINC00266-2P, DHRS9,
AC008427.2, PCDHGA1, SOST, AP000619.5, SPAG4, RP11-210H10__A.1, RAB10, FKBP7, RP11-1212A22.7, ADIRF, PCDHA5, EPS8, EPHX1, CHST6, OR7E136P, PHTF2, MAP3K9, CNGB3, AARS1, HCAR1, OR11H1, IGFBP3, FAM32BP, RP11-142I2.1, GALNS,
PLAAT3, TRAFD1, LGALS3, BASP1, ST8SIA4, ZP3, AC110620.1, FCF1, SLC9A7, H2BW1, RAB5IF, PKD1L2, SPZ1, MSMB, LRRC61, GFM1, SUDS3, SLC67A2, SLC30A6, C7orf57, SGPP1, CST5, DENND10, CH507-236L23.4, EVPLL,
SMUG1, PLPP2, ABCG2, CYP3A43, RARRES1, RP3-347M6.3, CLEC12A, C2orf15, ANKK1, RIMKLA, DIABLO, KCNH7, BOD1P1, AC234582.2, GTF2E2, SQSTM1, RP11-331F4.1, FAM157A, CASP6, HILPDA, COX6B2, CFAP300, FAM181A, NT5DC4, TP53I3,
WDR45B, SLC6A14, SPRING1, MPZL3, TMC1, SLC38A7, PCDHA10, OPA3, FAM177A1, MANSC1, AC136352.3, KCNN4, BCAS4, LTBR, PCDHA7, KRT33A, TLCD2, CCNYL1, EEIG1, SFMBT1, TVP23B, KRTAP4-1, XXBAC-B476C20.10, WNT8B, IRAK4

Transcription factor: ZNF114 (zinc finger protein 114)
